Escherichia coli W: curated Gene Ontology annotations
Source: UniProt-GOA
Evidence codes: IDA direct assay; ISS sequence or structural similarity

2-dehydro-3-deoxygluconokinase activity (molecular function, GO:0008673)
- kdgK (2-dehydro-3-deoxygluconokinase): enables, IDA PMID:13813474

ATP binding (molecular function, GO:0005524)
- kdgK: enables, ISS

nucleotide binding (molecular function, GO:0000166)
- kdgK: enables, ISS

phosphorylation (biological process, GO:0016310)
- kdgK: involved in, IDA PMID:13813474
